Relations of Homo sapiens MPV17 in MSigDB transcription factor motif sets, through Pathway Commons

MPV17 has its expression controlled by BACH1; BACH2; GATA2; JUN; MYC; NFE2L1; TCF3; ZEB1.